ZNF75A (zinc finger protein 75A)
Homo sapiens, ChEA3 tissue library, osteoblast

Content: genes co-expressed with the factor in samples of this tissue

Co-expressed genes (300):
CATSPERT, BMS1P22, NEK10, TTC34, TIGD1, ZNF814, RP11-551L14.4, FBXW7, LHFPL5, KATNBL1P2, ILF2P1, INTS6, ZNF717, DAOA, PDXDC2P, CCDC144CP, ANKRD30BL, AC007327.6, BRWD1, AP000769.1, APLF, H4C16, CFL1P3, H4C2, RP1-102G20.4,
AIMP1P1, H2AC20, RP11-666A8.11, ICA1L, RP13-461N9.2, GPR18, SCART1, H4C5, CSPG4P11, GDAP2, TRAJ5, RP11-578F21.1, TAS2R9, AC074375.1, PCNAP1, RTL1, RP3-453I5.2, AC000367.1, CTB-159G17.4, SMG1P1, RP11-272L13.4, H1-4, PHB1P2, RP11-9J18.1, FAM204CP,
LRIG2, RP11-453N18.1, OR52D1, COX6CP15, RP11-410C4.2, STON2, ZNF460, TAS2R46, SLC1A6, H2BC3, H4C6, TBL1XR1, HLA-Z, RP11-176H8.1, ZNF493, TPRG1, AC005086.3, ELOBP4, CSPG4P10, ZNF442, RP4-777G9.1, GCSAML, HSPD1P11, MTRNR2L8, ANKRD36B,
RP11-384L8.2, RAB37, ZNF451, IGHV2-5, PLCG2, ACSM5, RP11-3K24.3, FAM151B, H2AC15, KLHL24, RPL17P17, H4C3, RPS20P15, SUMO2P14, IGKV1-5, ZNF638, RP11-351O1.4, DUTP7, AC004076.9, OR7E2P, PTEN, HSBP1P1, RPS16P5, H4C4, RPL36AP48,
DNAH14, DST, TAS2R8, AC092881.1, GPR22, RIMBP3C, UHRF2P1, OFD1P17, SNRPGP18, TRAPPC3L, SMIM5, RPL26P9, CTD-2008O4.1, POU5F2, OR7E13P, RP11-680L20.1, RPL31P20, EML2, AC003989.4, DELEC1, DYNC2H1, TCP11L2, TBC1D32, KCNJ13, RP11-272L13.2,
RP11-484L7.2, ZNF772, RP11-317B17.4, RP11-320P11.1, B4GALNT2, ANGPTL3, RP11-505P4.5, ANKRD36, RP11-277I20.2, SMG1P3, RPL18P10, PARGP1, ATM, PM20D1, LINGO3, ZNF557, RP11-226E21.4, PCDHGB8P, RP11-8L18.3, RP11-353N4.5, RP1-34B20.21, ZNF333, GPR137C, SNX2P2, ANKAR,
H2AC19, BMP2KL, B3GAT1, RP11-467I20.4, CHCHD4P5, MS4A6A, ZNF805, SLC25A47P1, OR10AA1P, HLA-DPB2, MTRNR2L10, H2AC12, BAZ2B, TECRL, PRR13P1, HMGB1P23, MAPK9, ZBTB20, RP11-5N19.3, MTRNR2L1, RP11-17G11.1, ZBED6, SPATA31G1, BMS1P7, H2AC21,
HRNR, PIAS2, RP11-307N16.6, RP11-403I13.4, H2BC15, CYP46A1, RP11-397P13.6, ATL3, FOLH1, CTD-2554C21.2, NFU1P2, AC004945.1, TRAPPC2P2, RP11-1J11.1, RP11-420B22.2, TBCAP2, C6orf163, DNAI4, SLC25A51, MARK2P8, ANKRD44, SPATA6L, NXNL2, RP11-767L7.1, HIPK3,
DNAH7, DCDC2B, RP4-728D4.3, GTF2IP7, ZNF121, RP11-274B21.1, ANKRD36C, APOBEC4, CCDC66, OR7E159P, RP11-81B10.2, IPO8P1, H1-5, RP11-525G12.1, SHOC1, SLC4A7, WDR86, KRT18P31, BIRC6, PTPRC, RPL9P16, DPY19L1P1, IGHV4-34, PPEF2, DYRK1A,
DIP2C-AS1, ADAM32, RP11-454F8.2, UBE2FP2, HAPSTR1, AC016549.1, OR2A2, TOR1AIP2, ANKRD20A19P, H3C10, RP11-108A14.2, AP004289.2, DNAJC19P8, SENP5, KRT8P44, TRPS1, AP3B2, TRPM7, RPS3AP42, ARHGAP12, MCM9, EFCAB6, AP000857.2, TSPAN19, RP11-263C24.3,
VNN3P, SPECC1, RP11-123C21.3, MLH3, EVI2A, ZNF490, KLHL11, PPP1R17, OMG, CCDC7, SERPINA10, RPS4XP5, VPS13C, RP11-33B1.1, RP11-19G24.2, PRDM5, SLC30A7, RP11-157K17.5, CYP20A1, OR3D1P, RP11-71C5.2, RPS26P5, N4BP2L2, RP11-532F6.2, AC083875.2,
RPS26P21, LRP2BP, AGO3, RP11-445J14.1, RP11-393I2.2, RP11-21M7.2, CIAO2AP1, RP11-1195F20.7, FMO3, KCNRG, HECA, SERINC5, MRPL37P1, PCNX2, TMEM14EP, GSTA10P, RP11-354B3.1, ZNF652, RP11-631M6.3, RP11-292B8.2, ZNF782, H2BC4, RP11-201O14.1, SLC35E2A, VMP1
